Disease: meconium aspiration syndrome
Species: Homo sapiens
Database: Rat Genome Database disease ontology annotations
Description: A lung disease that is characterized by a newborn breathing in a mixture of meconium and amniotic fluid into the lungs around the time of delivery.
Identifier: DOID:11049
Synonyms: meconium aspiration; meconium inhalation; neonatal aspiration of meconium
Parent terms: is a syndrome; is a Lung Injury; is a Fetal Diseases; is a Infant, Newborn, Diseases; is a Respiration Disorders
Evidence codes: IEP expression pattern; ISO sequence orthology; ISS sequence or structural similarity

Genes annotated directly (6):
- AGT (angiotensinogen): ISO PMID:14605247
- AGTR2 (angiotensin II receptor type 2): treatment, ISO PMID:14605247
- ATF2 (activating transcription factor 2): ISS from MouseDO
- NOS2 (nitric oxide synthase 2): ISO PMID:12621123
- PTGS2 (prostaglandin-endoperoxide synthase 2): ISO PMID:12621123
- SCGB1A1 (secretoglobin family 1A member 1): IEP PMID:21567110
